Organism: Rattus norvegicus
Source: Alliance of Genome Resources disease annotations
Evidence codes: IEA electronic annotation

Associated genes (1):
- Slc26a2 (solute carrier family 26 member 2): implicated via orthology, IEA based on SLC26A2 (Hsa)

Disease: multiple epiphyseal dysplasia 4
A multiple epiphyseal dysplasia that has material basis in homozygous mutation in the SLC26A2 gene on chromosome 5q32.
Identifier: DOID:0070300
Synonyms: autosomal recessive multiple epiphyseal dysplasia; EDM4; MED4; MULTIPLE EPIPHYSEAL DYSPLASIA TYPE 4; multiple epiphyseal dysplasia with bilateral patellae; multiple epiphyseal dysplasia with bilayered patellae
Parent terms: is a autosomal recessive disease; is a multiple epiphyseal dysplasia
